CTD Gene-Disease Associations
Organism: Homo sapiens
Source: Harmonizome
Disease-gene interactions from manually curated literature

## Osteopetrosis with renal tubular acidosis
Osteopetrosis with renal tubular acidosis is a rare disorder characterized by osteopetrosis (see this term), renal tubular acidosis (RTA), and neurological disorders related to cerebral calcifications. (Orphanet Rare Disease Ontology, Orphanet_2785)
Genes: CA2

## Coronary Artery Disease, Autosomal Dominant, 1
Genes: MEF2A

## 18-Hydroxylase deficiency
Genes: CYP11B2

## Hyperlipoproteinemia Type III
Genes: APOE, APOA5

## NEURODEGENERATION WITH BRAIN IRON ACCUMULATION 2B
Genes: PLA2G6

## THYROTROPIN-RELEASING HORMONE DEFICIENCY
Genes: TRH

## Congenital myasthenic syndrome ib
Genes: AGRN, DOK7

## TRANSCOBALAMIN II DEFICIENCY
A vitamin B12 deficiency that is characterized by a lack of vitamin B12 intestinal absorption resulting from a deficiency in the B12 transport protein TCII. (Human Disease Ontology, DOID_0050818)
Genes: TCN2

## Metaphyseal Dysplasia without Hypotrichosis
Genes: RMRP

## Hypophosphatemic Rickets, Autosomal Dominant
Genes: FGF23

## AUTISM, SUSCEPTIBILITY TO, X-LINKED 1
Genes: NLGN3

## BREAST-OVARIAN CANCER, FAMILIAL, SUSCEPTIBILITY TO, 3
Genes: RAD51C

## BODY MASS INDEX QUANTITATIVE TRAIT LOCUS 10
Genes: FFAR4

## EXOSTOSES, MULTIPLE, TYPE I
Genes: EXT1

## PONTOCEREBELLAR HYPOPLASIA, TYPE 4
NT MGI. (Human Disease Ontology, DOID_0060273)
Genes: TSEN54

## Deafness, Autosomal Recessive 23
Genes: PCDH15

## MACULAR DYSTROPHY, RETINAL, 3
Genes: MCDR3

## ASPERGER SYNDROME, X-LINKED, SUSCEPTIBILITY TO, 1
Genes: NLGN3

## SPASTIC PARAPLEGIA 35, AUTOSOMAL RECESSIVE
Genes: FA2H

## Ehlers-Danlos Syndrome, Type VII, Autosomal Dominant
Genes: COL1A2, COL1A1

## Heredodegenerative Disorders, Nervous System
Genes: FTL, NGB, CYGB

## DIAMOND-BLACKFAN ANEMIA 6
Genes: RPL5

## Complement Factor H Deficiency
Genes: CFH

## Thanatophoric Dysplasia, Type I
Genes: FGFR3

## CONOTRUNCAL HEART MALFORMATIONS
Genes: TBX1, NKX2-6, GDF1, CFC1

## Leukemia, Hairy Cell
Genes: MAP2K1

## Armfield X-Linked Mental Retardation Syndrome
Genes: FAM50A

## Cartilage-hair hypoplasia
OMIM mapping confirmed by DO. [SN]. (Human Disease Ontology, DOID_14773)
Genes: RMRP

## FACTOR V AND FACTOR VIII, COMBINED DEFICIENCY OF, 1
Genes: LMAN1, MCFD2

## Hypotrichosis 5
Genes: EPS8L3

